ELK1 K562 HG19
Homo sapiens, ChEA3, ENCODE ChIP-seq library

Content: genes bound by the factor in one ENCODE ChIP-seq experiment

Putative targets (1837):
AADAT, AAMP, AANAT, AARS2, AATF, ABCB7, ABCD4, ABHD17A, ABHD3, ABHD5, ABI1, ABR, ABRAXAS2, ABT1, ACAD10, ACAD11, ACBD5, ACOT13, ACOX3, ACSF3, ACTG1, ACTR2, ACTR5, ACTR6, ADAM10,
ADAM17, ADAR, ADAT2, ADPGK, ADPRS, ADSL, AFG2B, AFTPH, AGGF1, AGL, AGO3, AGPAT5, AGTRAP, AHCYL1, AHSA2P, AIFM2, AIMP2, AK9, AKAP17A, AKAP8L, AKIRIN1, AKR7A2, ALDH1B1, ALDOA, ALG1,
ALG5, ALG9, ALKBH2, ALKBH3, ALKBH6, AMD1, ANAPC1, ANAPC11, ANAPC16, ANGEL1, ANGEL2, ANKRD26, ANKRD37, ANKRD40, ANKRD49, ANKS3, ANLN, ANP32B, AP1B1, AP1M1, AP2A1, AP2S1, AP3B1, AP4B1, AP5Z1,
APAF1, APBA3, APC, API5, APLF, APLP2, APPL2, AQR, ARB2A, ARCN1, AREL1, ARFGAP1, ARFRP1, ARHGDIA, ARHGEF18, ARIH2, ARL13B, ARL16, ARL6, ARL8B, ARPC5, ARV1, ASAH2B, ASCC2, ASF1A,
ATAD1, ATAD5, ATF6, ATF6B, ATG16L1, ATG2B, ATG4A, ATG4D, ATG5, ATG7, ATL2, ATOX1, ATP13A1, ATP1A1, ATP2B4, ATP5ME, ATP5MF, ATP5MF-PTCD1, ATP5PD, ATP6AP2, ATP6V1D, ATXN2, ATXN7L3B, AVL9, AXIN1,
AZI2, B3GAT3, BAIAP2, BAK1, BAP1, BATF2, BBS1, BBS12, BCDIN3D, BCL2L11, BCL2L13, BCL6, BCRP2, BECN1, BEND3, BET1, BIN3, BIRC5, BLOC1S1, BLOC1S2, BLOC1S4, BLOC1S5, BLOC1S5-TXNDC5, BLOC1S6, BMS1P4,
BNIP2, BOLA3, BORCS5, BPGM, BPNT2, BRCA2, BRD3OS, BRF2, BRIP1, BTBD17, BTBD18, BTG1, BTG3, BTN2A1, BUD13, C1D, C1QBP, CA8, CABIN1, CALCOCO1, CALCOCO2, CALM1, CALM2, CALR3, CANT1,
CAPNS1, CAPRIN1, CARD10, CARS1, CASP2, CAT, CC2D1A, CCAR1, CCDC137, CCDC15, CCDC150, CCDC180, CCDC22, CCDC25, CCDC71, CCDC9, CCDC93, CCNB1, CCNG1, CCNH, CCS, CCSER2, CCT2, CCT4, CCT6B,
CD320, CD33, CD46, CDC14B, CDC26, CDC27, CDC37, CDC6, CDCA7, CDK4, CDK5RAP2, CDK7, CDK9, CDKN2AIP, CDKN2C, CDR2, CDT1, CENPL, CENPP, CENPQ, CEP192, CEP295, CEP44, CERT1, CES3,
CFAP57, CFL1, CHCHD4, CHMP6, CHSY1, CIAO2A, CIB2, CINP, CIPC, CISD1, CLCF1, CLEC16A, CLOCK, CLP1, CLPB, CLTA, CLTB, CLUHP3, CMPK2, CMTR1, CNOT10, CNOT2, CNOT7, CNST, CNTROB,
COA5, COASY, COG1, COG2, COG3, COG7, COG8, COMMD2, COMMD4, COMMD6, COPG1, COPS3, COPS6, COPS7B, COPS9, COQ10A, COQ3, COQ8B, CORO1B, COX5A, COX5B, COX8A, COXFA4, CPSF4, CPSF6,
CPTP, CREBZF, CRLF3, CROT, CS, CSAG1, CSNK1D, CSNK1G1, CSNK1G3, CSNK2A1, CSRNP2, CSTB, CSTF2, CTNNAL1, CTNNB1, CTSC, CTTNBP2NL, CTU2, CUEDC2, CUL4A, CUL7, CUX1, CWC27, CWF19L1, CWF19L2,
CYB561A3, CYB561D1, CYBRD1, CYCS, CYLD, DARS2, DBF4B, DBNL, DBR1, DCAF15, DCAF16, DCAF17, DCAF5, DCAF7, DCAF8, DCDC1, DCP1A, DCP2, DCTN1, DCTN4, DCTN5, DCTN6, DDIT3, DDIT4, DDOST,
DDX19A, DDX19B, DDX23, DDX24, DDX39A, DDX46, DDX54, DDX6, DEAF1, DEF6, DEK, DERL1, DET1, DFFA, DGAT1, DGCR6L, DGKH, DHDDS, DHFR, DHRS1, DHRS12, DHX15, DHX33, DHX34, DHX36,
DHX38, DHX40, DIMT1, DIP2B, DIS3L2, DLL4, DLST, DMAP1, DMXL1, DNAH14, DNAJA1, DNAJB6, DNAJC1, DNAJC11, DNAJC14, DNAJC16, DNAJC19, DNAJC24, DNALI1, DNM1L, DNTTIP1, DOLK, DOP1A, DPAGT1, DPCD,
DPH3, DPP3, DPY19L1, DSCC1, DSCR4, DTWD2, DUS1L, DUS2, DUSP11, DUSP12, DUSP19, DUSP23, DUSP5, DVL2, DVL3, DYNC1H1, E2F1, E2F4, EARS2, EBLN3P, ECH1, ECHDC1, ECI1, EDC4, EDEM2,
EEF1AKMT2, EEF1E1, EFCAB7, EFL1, EFTUD2, EGFL7, EGR4, EHD2, EI24, EID2B, EIF2A, EIF2AK1, EIF2B1, EIF2B3, EIF2B4, EIF2D, EIF3E, EIF3H, EIF3I, EIF3L, EIF3M, EIF4H, EIF5A, EIPR1, ELMOD2,
ELMOD3, ELOC, ELP1, EMC3, EMC4, EMG1, EML2, EML4, ENDOG, ENOX2, ENTR1, ENTREP3, EPN1, ERBB2, ERCC5, ERGIC3, ERI3, ERICH1, ERN1, ERO1B, ERP44, ERV3-1, ETFA, ETFRF1, ETNK1,
EXD2, EXOC1, EXOC2, EXOC3, EXOC7, EXOSC4, EXOSC9, EYA3, FADD, FADS1, FAF1, FAHD1, FAM110A, FAM111A, FAM120B, FAM149B1, FAM161B, FAM162A, FAM168B, FAM185A, FAM199X, FAM47E, FAM78A, FAM86HP, FAM8A1,
FANCC, FANCF, FASTK, FASTKD1, FASTKD4, FASTKD5, FBXL18, FBXL8, FBXO22, FBXO24, FBXO28, FBXO34, FBXO4, FBXO42, FBXW11, FBXW2, FBXW9, FCHO2, FDXACB1, FEM1B, FEN1, FGF9, FGFR1OP2, FH, FIG4,
FIP1L1, FIZ1, FKBP2, FKBP7, FKBPL, FLAD1, FLOT2, FMR1, FOSL1, FOXO3, FPGT, FPGT-TNNI3K, FRAT2, FRS2, FSCN1, FTSJ1, FUBP3, FUCA1, FXR1, FXYD5, G0S2, GABPB2, GADD45A, GADD45G, GADD45GIP1,
GAK, GAL3ST4, GAR1, GAS5, GATAD1, GATB, GBA1, GCC2, GDE1, GEMIN7, GEMIN8, GEN1, GET1, GFM1, GFM2, GFOD3P, GFUS, GGT7, GHITM, GHRL, GINS1, GIT2, GLI4, GLMN, GLRX3,
GLT8D1, GLTP, GLYR1, GM2A, GMFB, GMPS, GNAI3, GNAS-AS1, GNB1, GNG5, GNL2, GNL3L, GNPDA2, GNPTG, GOLGA1, GOLGA5, GOLGA8B, GOLM2, GOLPH3, GON4L, GOSR1, GOT2, GPAA1, GPAM, GPATCH11,
GPATCH4, GPCPD1, GPN2, GPR160, GPS1, GRB2, GRHPR, GRPEL2, GRSF1, GRWD1, GSS, GSTA4, GSTM4, GTF2A1, GTF2A2, GTF2H1, GTF3A, GTF3C3, GTPBP3, GTPBP4, GTPBP8, GTSF1, GUF1, GUK1, GULP1,
GXYLT1, H1-10, H1-10-AS1, H2AC25, H2AX, H2AZ2, H2BC17, H2BC18, H2BC8, HACL1, HADHA, HADHB, HAGH, HARBI1, HAT1, HAUS3, HBBP1, HBQ1, HCG11, HDAC8, HDHD2, HELB, HELQ, HEPH, HERC4,
HERPUD2, HEXB, HEXIM1, HGS, HIF1AN, HIGD2A, HINT1, HINT3, HJURP, HM13, HMG20A, HMOX2, HNRNPH1, HNRNPM, HNRNPUL1, HPS1, HPS4, HSD17B4, HTT-AS, ID1, IER3, IER3IP1, IER5, IFI35, IFRD2,
IFT20, IFT22, IFT52, IFT70A, IFT81, IGHMBP2, IL17RA, IMP3, IMPACT, IMPDH2, ING1, ING3, INPP5B, INPP5K, INTS10, INTS13, INTS5, IPO4, IPO8, IPO9, IQCC, IQGAP3, IRF1, ISCU, ITGB1BP1,
ITGB3BP, ITM2C, JMJD4, JMJD8, JRK, KANSL3, KARS1, KATNIP, KBTBD6, KCTD18, KCTD20, KDELR2, KDM1A, KDM1B, KDM4B, KDM5A, KDM5B, KHDC1, KIAA0319, KIAA0319L, KIAA1143, KIF15, KIF16B, KIF20B, KIF23,
KIFAP3, KIFBP, KIFC3, KIN, KLHDC2, KLHDC4, KLHL2, KLHL22, KLHL27, KPNB1, KRABD3, KRI1, KRR1, KRT19, LACTB2, LAMTOR2, LAP3, LARS1, LARS2, LCMT1, LDHA, LEKR1, LENG1, LEO1, LHFPL5,
LIN37, LINC01194, LITATS1, LLPH, LMNB1, LOH12CR2, LONP2, LPXN, LRCH3, LRP12, LRRC27, LRRC40, LRRC56, LRRC59, LRRC61, LRRC8B, LSG1, LSM3, LTK, LTN1, LTO1, LTV1, LUC7L, LUZP6, LYRM2,
LYRM4, LYST, LZTFL1, LZTR1, M6PR, MACROD1, MAD1L1, MAGEA12, MAGEB2, MAGED1, MAK, MAK16, MANBAL, MAP2K7, MAP3K20, MAP3K6, MAP4, MAPK1IP1L, MAPK6, MARCHF7, MARK3, MATCAP1, MAX, MBD2, MBD4,
MBLAC2, MBTPS2, MCM6, MCM8, MCPH1, MCRS1, MDN1, MEAK7, MED10, MED11, MED18, MED6, MED8, MEF2A, MEGF9, METAP2, METTL18, METTL2A, METTL5, MFAP1, MFN1, MGAT2, MGST3, MICU2, MIEF1,
MIEN1, MINDY1, MIPEP, MIR3175, MIR3178, MIR3193, MIR320A, MIR3615, MIR3655, MIR3928, MIR3936HG, MIR4442, MIR4453HG, MIR4645, MIR4707, MIR4734, MITD1, MKNK1, MKNK2, MKRN1, MLX, MMAA, MNAT1, MND1, MOB2,
MOB3A, MOGS, MORN2, MPI, MPP1, MPV17, MPZL3, MRM2, MRPL12, MRPL16, MRPL17, MRPL20, MRPL21, MRPL28, MRPL30, MRPL33, MRPL38, MRPL43, MRPL44, MRPL47, MRPL48, MRPL52, MRPL9, MRPS12, MRPS16,
MRPS18A, MRPS2, MRPS21, MRPS25, MRPS26, MRPS27, MRPS30, MRPS31, MRPS33, MRPS34, MSH4, MSH6, MTCH2, MTERF1, MTF2, MTFR1L, MTHFR, MTHFSD, MTIF2, MTIF3, MTMR14, MTPN, MTX1, MUTYH, MXD3,
MXI1, MYL12A, MYL4, MYL6B, NAA20, NAGLU, NAP1L4, NAT10, NAT9, NBEAL2, NBR1, NBR2, NCAPD2, NCAPH, NCAPH2, NCOA5, NDC1, NDOR1, NDUFA10, NDUFA11, NDUFA13, NDUFA9, NDUFAB1, NDUFAF1, NDUFB1,
NDUFB10, NDUFB7, NDUFB9, NDUFS5, NDUFV1, NECAP1, NECAP2, NEDD1, NEIL2, NEK11, NEK2, NEK5, NEMP2, NEURL2, NFAT5, NFATC2IP, NFE2L2, NFIA, NFKB1, NFKBIB, NFU1, NGDN, NHLRC4, NHP2, NIBAN2,
NICN1, NIF3L1, NIPA1, NIPA2, NIPAL3, NIPBL, NIT1, NKAP, NMNAT1, NMRAL2P, NOA1, NOAZFP, NOC2L, NOC4L, NOL11, NOL9, NOP10, NOP53, NOP56, NOTCH2NLA, NPAT, NPC1, NPM3, NR1D1, NR1H2,
NR2C1, NR4A2, NRBF2, NSA2, NSMCE2, NSMCE3, NSMCE4A, NSUN3, NSUN5, NSUN6, NT5DC1, NTHL1, NTPCR, NUBP1, NUDC, NUDCD2, NUDT1, NUDT17, NUDT21, NUDT6, NUFIP1, NUFIP2, NUP188, NUP50, NUP54,
NUP58, NUP62, NUP98, NXF1, NXT1, OCRL, ODF2, OGDH, OGG1, OMA1, OPA1, ORC1, ORC3, ORC5, ORMDL2, ORMDL3, OSBP, OST4, OSTC, OSTM1, OTUD6B, OTUD7B, OVCA2, PA2G4, PABPC4,
PACRGL, PAK4, PALB2, PANK2, PANX1, PARK7, PARL, PARP11, PARP14, PARP2, PARP4, PCBD2, PCCA, PCED1A, PCSK9, PDAP1, PDCD11, PDCD2, PDCL, PDP2, PDRG1, PDS5A, PDS5B, PDXP, PDZD9,
PEMT, PEX11G, PEX14, PEX26, PEX3, PFAS, PFDN2, PFDN4, PFDN5, PFKFB2, PFKFB3, PGAP3, PGBD4, PGD, PGM2, PGS1, PHAX, PHC3, PHF13, PHF20L1, PHF21A, PICK1, PIGC, PIGF, PIGH,
PIGL, PIGQ, PIGT, PIGY, PIH1D2, PIK3R4, PJVK, PKD2L2, PKIG, PKN3, PLEKHA3, PLEKHA8, PLN, PLPBP, PLPP6, PMPCA, PMPCB, PMS2P3, PNN, PNPLA4, POFUT3, POFUT4, POLB, POLE3, POLH,
POLI, POLL, POLR1A, POLR1E, POLR1H, POLR2B, POLR2C, POLR2D, POLR2G, POLR2I, POLR2J4, POLR2K, POLR3D, POP1, POR, PPAN, PPAN-P2RY11, PPARD, PPCDC, PPHLN1, PPIA, PPID, PPIL4, PPM1F, PPP1CA,
PPP1CC, PPP1R13L, PPP1R35, PPP1R8, PPP2CB, PPP2R3C, PPP6C, PRCC, PRDM15, PRDX2, PREB, PRECSIT, PRIM1, PRKAG1, PRMT3, PRMT5, PRMT6, PRMT7, PRMT9, PROCA1, PRORSD1P, PRPF18, PRPF38B, PRPF8, PRPSAP1,
PRR14L, PRSS21, PRXL2B, PSAP, PSD4, PSMA2, PSMA6, PSMB1, PSMB4, PSMB5, PSMB6, PSMB7, PSMC1, PSMC3IP, PSMD10, PSMD11, PSMD12, PSMD13, PSMD3, PSMD4, PSMD9, PSMG3-AS1, PSPH, PTCD3, PTDSS1,
PTDSS2, PTER, PTGR2, PTPN23, PTPN7, PTTG1, PTTG1IP, PUDP, PUS3, PUS7, PUS7L, PYCR2, PYGO2, PYROXD1, QARS, QRSL1, R3HCC1, RAB12, RAB14, RAB35, RAB36, RAB3GAP2, RAB5C, RAB7A, RABEPK,
RABGAP1L, RABL2A, RAC1, RAD21, RAD51C, RAD54L, RAD9B, RALA, RANBP9, RAP1B, RAPGEF3, RB1, RBAK, RBBP6, RBBP9, RBL1, RBM18, RBM27, RBM3, RBM34, RBM48, RBM4B, RBSN, RCE1, RCHY1,
RECQL5, REEP5, REPS1, RETSAT, RFC4, RFC5, RFWD3, RGL2, RGS14, RGS2, RHBDD1, RHEBL1, RICTOR, RILPL2, RINT1, RIOK1, RLF, RLIM, RMND1, RNASEH1, RNASEH1-DT, RNF10, RNF138, RNF141, RNF145,
RNF149, RNF166, RNF169, RNF181, RNF185, RNF20, RNF216, RNF216P1, RNF41, RNGTT, RNMT, RNU12, RNU4ATAC, ROMO1, RP9, RP9P, RPA2, RPAP1, RPF1, RPF2, RPGR, RPL13, RPL22, RPL26, RPL26L1,
RPL29, RPL3, RPL30, RPL31, RPL35A, RPL37, RPL37A, RPL4, RPLP0, RPS14, RPS16, RPS19BP1, RPS24, RPS27, RPS3A, RPS4X, RPS6, RPS7, RPUSD4, RRN3, RRP1, RRP1B, RRS1, RSL1D1, RSL24D1,
RTCA, RTL8A, RTN4IP1, RWDD2A, RWDD2B, RWDD4, S100PBP, SAAL1, SACK1G, SAGE1, SAP30L, SAR1B, SARS1, SAXO2, SBDS, SBDSP1, SBNO2, SCAMP2, SCAMP3, SCAND2P, SCAP, SCARNA2, SCD, SCFD2, SCO1,
SCRN2, SDF2L1, SDHAF1, SDHAF2, SDHC, SDR39U1, SDSL, SEC22A, SEC22B, SEC23A, SEC23IP, SEC61G, SELENOO, SELENOS, SEM1, SENP5, SENP7, SEPSECS, SEPTIN7P2, SERTAD1, SESN2, SETD4, SETDB1, SF3A3, SF3B1,
SF3B3, SF3B5, SFPQ, SFXN1, SGO1, SGPL1, SGTA, SHC1, SHKBP1, SHQ1, SIAH2, SIKE1, SINHCAF, SIRAL1, SIRT4, SIRT7, SIVA1, SKP2, SLC10A3, SLC16A13, SLC20A2, SLC25A15, SLC25A16, SLC25A20, SLC25A24,
SLC25A25, SLC25A36, SLC25A38, SLC26A6, SLC29A1, SLC2A1, SLC30A9, SLC33A2, SLC35A3, SLC35A5, SLC35B2, SLC35G1, SLC36A1, SLC37A4, SLC38A10, SLC38A7, SLC39A11, SLC52A2, SLC5A6, SLC60A2, SLC66A1, SLC75A1, SLC7A6OS, SLC9A8, SLF1,
SLIRP, SMAP2, SMARCC1, SMARCD2, SMARCE1, SMC4, SMCHD1, SMG8, SMU1, SNHG11, SNHG7, SNORD80, SNRNP200, SNRNP27, SNRNP70, SNRPA1, SNRPB2, SNRPD1, SNRPD2, SNRPE, SNX14, SNX17, SNX19, SNX5, SNX9,
SOCS3, SOCS4, SOD1, SON, SP2, SPA17, SPAG8, SPATA2L, SPATA4, SPATA6, SPDYC, SPEF1, SPG21, SPI1, SPICE1, SPIN2B, SPIN3, SPN, SPNS1, SPOCD1, SPOP, SPPL2A, SPTLC1, SRBD1, SRCAP,
SRD5A3, SRFBP1, SRP19, SRPRA, SRRD, SRRM1, SRRM3, SRSF1, SRSF11, SRSF9, SS18L2, SSBP1, SSR1, SSR2, SSRP1, STAM, STAMBP, STARD4, STAT2, STEAP1, STIP1, STK4, STOML1, STOML2, STRADA,
STRAP, STRIP2, STX16, STX16-NPEPL1, STX18, STX18-AS1, STXBP3, STYXL1, SUCLG1, SUGP1, SUMO1, SURF1, SURF2, SURF4, SURF6, SYCE2, SYNGR2, SYNRG, SYPL1, SYS1, SYS1-DBNDD2, SZT2, TACO1, TAF11, TAF1A,
TAF2, TAF4B, TASP1, TATDN1, TBC1D15, TBC1D19, TBC1D22A, TBCEL, TBX1, TCEA1, TCERG1, TCF12, TCOF1, TECPR2, TEFM, TEKT4P2, TENT2, TENT5C, TERF2, TERF2IP, TET1, TFAP4, TFG, TFIP11, TFR2,
THADA, THAP6, THAP7-AS1, THAP8, THAP9, THOC5, THOP1, THRAP3, THSD1P1, THUMPD3, TIFA, TIMCC, TIMM17A, TIMM17B, TIMMDC1, TIPARP, TIPRL, TIRAP, TLN1, TM7SF2, TM7SF3, TM9SF1, TMA7, TMC7, TMCO1,
TMED10, TMED3, TMEM101, TMEM106C, TMEM116, TMEM127, TMEM141, TMEM161B, TMEM167B, TMEM175, TMEM179B, TMEM184C, TMEM203, TMEM208, TMEM209, TMEM219, TMEM33, TMEM39A, TMEM39B, TMEM41A, TMEM41B, TMEM43, TMEM53, TMEM67, TMEM69,
TMEM79, TMEM91, TMEM9B, TMSB4X, TMX1, TMX4, TNFAIP1, TNFRSF10A, TNFRSF10B, TNFRSF12A, TNFRSF1B, TNFSF9, TNPO1, TOMM22, TOMM34, TOMM6, TOP1, TOP3A, TOR1A, TOR1B, TP53, TPK1, TPX2, TRAF3IP2-AS1, TRAF4,
TRAK2, TRAM1, TRAPPC11, TRAPPC2L, TRAPPC4, TRIAP1, TRIM11, TRIM24, TRIM25, TRIM37, TRIM4, TRIM44, TRIM56, TRIM59, TRIT1, TRMT1, TRMT10C, TRMT2B, TRMT61B, TRNT1, TRUB1, TSC1, TSC22D4, TSEN15, TSFM,
TSG101, TSLIG3B, TSNAX, TSNAX-DISC1, TSPAN4, TTC17, TTC23L, TTC4, TTF1, TTI1, TTK, TTLL13, TTLL4, TTLL5, TTPAL, TUBG1, TUSC2, TVP23B, TWF1, TXLNA, TXNDC11, TXNDC17, TXNDC2, TXNDC9, TYW2,
UBA2, UBAC1, UBALD2, UBE2D1, UBE2E3, UBE2G2, UBE2H, UBE2L6, UBE2V2, UBE2Z, UBE4A, UBL5, UBL7, UBOX5, UBQLN1, UBR2, UBR3, UBXN2B, UCK1, UCKL1, UGGT1, UGGT2, UHRF2, ULK3, UPF1,
UPF2, UQCRFS1, URB2, URM1, USE1, USP24, USP30, USP4, UTP11, UTP14A, UTP25, UTP3, VAMP4, VASP, VCF2, VDAC3, VEZF1, VEZT, VMA12, VMA21, VPS13C, VPS25, VPS26A, VPS28, VPS33B,
VPS37A, VPS37C, VPS41, VPS53, VPS72, VPS8, VTI1B, VTRNA1-1, WASHC2C, WASHC3, WASHC4, WASHC5, WDPCP, WDR13, WDR18, WDR24, WDR3, WDR35, WFDC3, WRAP73, WSCD2, WWP1, XPA, XPC, XPNPEP3,
XPO4, XRCC5, XRN2, XTBD1, XYLB, YAE1, YIF1A, YIPF1, YIPF3, YIPF5, YJU2B, YKT6, YME1L1, YTHDC1, YTHDC2, YTHDF2, YTHDF3, YWHAE, YWHAZ, ZBED8L, ZBTB17, ZBTB21, ZBTB26, ZBTB41, ZBTB48,
ZC3H10, ZC3H12A, ZC3H13, ZC3H7B, ZC3HC1, ZCCHC8, ZCCHC9, ZCRB1, ZDHHC12, ZDHHC4, ZFP14, ZFP36L1, ZFP41, ZFPL1, ZFR, ZMAT3, ZMPSTE24, ZMYM1, ZNF107, ZNF112, ZNF121, ZNF142, ZNF143, ZNF155, ZNF160,
ZNF180, ZNF197, ZNF205, ZNF211, ZNF213, ZNF215, ZNF221, ZNF222, ZNF224, ZNF227, ZNF23, ZNF230, ZNF25, ZNF251, ZNF266, ZNF267, ZNF277, ZNF280C, ZNF281, ZNF284, ZNF3, ZNF317, ZNF333, ZNF335, ZNF337,
ZNF33A, ZNF33B, ZNF347, ZNF37A, ZNF396, ZNF398, ZNF408, ZNF425, ZNF426, ZNF428, ZNF430, ZNF432, ZNF436, ZNF441, ZNF45, ZNF485, ZNF490, ZNF502, ZNF530, ZNF543, ZNF551, ZNF552, ZNF562, ZNF565, ZNF569,
ZNF572, ZNF582, ZNF585A, ZNF585B, ZNF586, ZNF587, ZNF593, ZNF599, ZNF622, ZNF629, ZNF653, ZNF681, ZNF684, ZNF691, ZNF696, ZNF747, ZNF749, ZNF765, ZNF766, ZNF774, ZNF776, ZNF780A, ZNF780B, ZNF785, ZNF786,
ZNF808, ZNF81, ZNF813, ZNF830, ZNF837, ZNF845, ZNF92, ZNRF1, ZSCAN12, ZSCAN32, ZSCAN9, ZW10
